Kinase: MAPK12 (mitogen-activated protein kinase 12)
Organism: Homo sapiens
Source: KEA3, PhosphoSitePlus 2021 library
Content: substrates from PhosphoSitePlus

Substrates (14):
ATF2 MAPT NUP62 TP53 SREBF1 CCND3 PTPN3 HTRA2 MYOD1 CTNNB1 MAPK12 HSF1 DLG1 HSP90AA1
